Organism: Homo sapiens
Source: Harmonizome dataset GO Biological Process Annotations 2015
Set type: biological process

Genes (9):
ASPA, CNTN2, FGFR3, HES5, ID4, KCNJ10, MYRF, NKX6-2, PLP1

Gene set: axon ensheathment in central nervous system
The process in which a glial cell membrane closes around an axon in the central nervous system. This can be a myelinating or a non-myelinating neuron-glial interaction. (Gene Ontology, GO_0032291)
Link: http://amigo.geneontology.org/amigo/term/GO:0032291
